# GOMF_CYCLIC_NUCLEOTIDE_BINDING

Organism: Homo sapiens
Source: MSigDB 2026.2.Hs, GO molecular function

cyclic nucleotide binding

Members (31):
- PDE10A (phosphodiesterase 10A)
- RAPGEF3 (Rap guanine nucleotide exchange factor 3)
- CNBD2 (cyclic nucleotide binding domain containing 2)
- PRKAR1A (protein kinase cAMP-dependent type I regulatory subunit alpha)
- PDE2A (phosphodiesterase 2A)
- PDE4D (phosphodiesterase 4D)
- PDE4B (phosphodiesterase 4B)
- CNGB3 (cyclic nucleotide gated channel subunit beta 3)
- PDE6H (phosphodiesterase 6H)
- CNGA2 (cyclic nucleotide gated channel subunit alpha 2)
- CNGB1 (cyclic nucleotide gated channel subunit beta 1)
- CNGA1 (cyclic nucleotide gated channel subunit alpha 1)
- STING1 (stimulator of interferon response cGAMP interactor 1)
- PDE4A (phosphodiesterase 4A)
- PDE11A (phosphodiesterase 11A)
- RAPGEF2 (Rap guanine nucleotide exchange factor 2)
- PDE5A (phosphodiesterase 5A)
- POPDC3 (popeye domain cAMP effector 3)
- CNGA3 (cyclic nucleotide gated channel subunit alpha 3)
- RAPGEF4 (Rap guanine nucleotide exchange factor 4)
- PRKAR2A (protein kinase cAMP-dependent type II regulatory subunit alpha)
- HCN1 (hyperpolarization activated cyclic nucleotide gated potassium channel 1)
- PRKAR2B (protein kinase cAMP-dependent type II regulatory subunit beta)
- PRKAR1B (protein kinase cAMP-dependent type I regulatory subunit beta)
- PRKG1 (protein kinase cGMP-dependent 1)
- POPDC2 (popeye domain cAMP effector 2)
- PDE6G (phosphodiesterase 6G)
- NME3 (NME/NM23 nucleoside diphosphate kinase 3)
- CNGA4 (cyclic nucleotide gated channel subunit alpha 4)
- SLC19A1 (solute carrier family 19 member 1)
- POPDC1 (popeye domain cAMP effector 1)

Exact source: GO:0030551
